Organism: Saccharomyces cerevisiae S288C
Source: Gene Ontology annotations
Aspect: biological process
Evidence codes: IBA biological aspect of ancestor; IMP mutant phenotype

Genes annotated directly (2):
- OAZ1 (Oaz1p): involved in, IMP PMID:21900894
- ASC1 (40S ribosomal protein RACK1 ASC1): involved in, IMP PMID:25792604; IBA

GO term: negative regulation of translational frameshifting
Any process that stops, prevents or reduces the frequency, rate or extent of translational frameshifting.
Identifier: GO:2001125
Parent terms: is a negative regulation of translational elongation; is a regulation of translational frameshifting
Regulates: negatively regulates translational frameshifting
